D-lysine 5,6-aminomutase activity
Canis lupus familiaris, Gene Ontology annotations

Catalysis of the reaction: D-lysine = (2R,5S)-2,5-diaminohexanoate and (3S)-3,6-diaminohexanoate = (3S,5S)-3,5-diaminohexanoate.

Identifier: GO:0047826
Parent terms: is a intramolecular aminotransferase activity
Aspect: molecular function
Evidence codes: IBA biological aspect of ancestor; IEA electronic annotation

Genes annotated directly (1):
- TMEM86B (transmembrane protein 86B): enables, IBA; IEA
